Transcription factor: ZNF99 (zinc finger protein 99)
Species: Homo sapiens
Database: ChEA3 tissue library, ovary
Content: genes co-expressed with the factor in samples of this tissue

Co-expressed genes (300):
ZNF429, TPH1, ZNF100, NEK5, ZNF681, ZNF585B, WDPCP, ZNF98, ZNF208, TCTN1, PCDHA4, ZNF493, FSIP2, PARP15, ODF2L, RNASEH2B, ZNF285, RIPPLY3, TMEM45A, SLC28A2, TBC1D8B, SEPTIN4, ZNF44, RP11-749H20.3, ADAM32,
AC005176.2, KPNA5, BCORP1, FKBP9P1, TMEM212, ZNF730, ZNF440, SHISA9, ZNF708, PCDHB1, ZNF726, ATAD2B, PGM5P2, ZNF154, FRK, PTPN22, ZC3H11D, AKR1B15, PABIR3, ZNF66, CFAP54, NPFFR1, MORC4, IZUMO2, RP11-47I22.4,
ZSCAN30, UNC79, ZNF844, SVOP, ZNF254, GABPB2, TTN, MDM4, CELF4, ZNF253, ZNF506, LGI1, AC073065.3, ATXN3, INGX, GCM1, DMBT1, ANGEL2, FAM241A, DPPA4, RPAP2, GSTM2, CLN5, NEDD4, ZNF397,
HTATSF1P1, SPC25, DMAC2L, L3MBTL3, ZNF774, NDST3, UGGT2, OR4C50P, METTL2B, ZNF846, PDE6A, MARCKSL1P2, C4orf36, CCDC144BP, ORC4, ZNF716, NANOG, MIPOL1, RP11-81M19.1, XRCC2, VSX2, ELMOD1, ZNF252P, GPM6A, STK33,
CICP5, ZNF570, PRMT8, KCNJ6, LDHAL6CP, KLLN, ASB3, ZRANB3, SLC38A6, TAS2R13, SHPRH, SAG, ARL17B, CCDC122, COL28A1, RPS6KA5, L2HGDH, CCDC144A, ZCWPW2, KCNMB3P1, FTO, AL353662.1, ADAMTSL3, EYS, ZNF273,
OPHN1, CFAP251, TOGARAM2, OR10AD1, BTBD7P1, LMOD2, SPP2, AC017081.1, AC017081.3, CCDC125, PLEKHA3, ZNF19, UBQLN3, RND1, NEGR1, NDUFV3, MTND4P15, CRB1, CYSLTR1, OR5T1, KB-1980E6.2, SLC6A20, EML6, CACNA1A, GDAP2,
RP11-124L9.2, FAM221A, ZNF136, ZNF814, OR8B2, ZNF43, ZNF766, ZNF257, RPS20P22, DZANK1, INO80C, EIF1P3, SLC35E3, BAZ2B, FAM228B, HTN1, IGKV2-10, RGS9, ACTL9, RPLP0P2, SSTR2, SCAI, GTPBP10, RPS3AP46, CA5A,
CYP3A5, ATP10B, RILPL2, OLAH, SLC22A6, IKZF3, RP11-153M7.3, ASTN2, ZC3H13, ZNF26, IFT80, SLC16A10, RP11-62C3.10, AL136097.1, AC091493.1, RP11-844G16.1, USP33, RP11-177B4.1, GDPGP1, OR52Z1, AC073091.2, FCGR2B, UNC80, RP11-347J14.4, RP11-577N1.2,
TMPRSS12, C9orf152, RP11-111A24.2, SHC1P2, ABHD18, ZNF321P, USHBP1, EPB41L4A, TBR1, CASS4, GSX2, PADI6, ELMO2P1, TRAPPC3L, RP11-526A4.1, SPATA31C1, KCNB1, ZNF829, ZNF678, RP11-231P20.2, LLNLF-187D8.1, DPY19L2P2, CARTPT, LRRC69, ABRAXAS1,
RP11-109N23.1, REXO1L1P, ACVR1C, TRIM22, EFCAB11, TRAV13-1, NOPCHAP1, ZNF729, RP11-342F21.1, TET2, POU5F2, TRMT9B, ZNF606, SULT1B1, TCP10L3, LDHAL6FP, AC008565.1, GATAD1, MTND2P6, KRT8P13, NSG2, ZNF682, RP11-546M4.1, CTD-2245F17.3, NSRP1,
NOSTRIN, CCDC158, ZNF549, MTRFR, CCDC30, ZNF595, ZNF37A, ZNF426, PTPRVP, SHC4, ZNF470, IL5, ZNF626, RP11-74M13.4, ZNF268, ANKRD36BP2, SOD2, MTND1P36, ZNF382, RP11-536C10.3, ZNF599, PCDHGA6, SRD5A1, ZNF763, CACNA1S,
CTD-2230M5.3, TYRL, RPSAP16, KRT18P4, ERVW-1, POLR2D, TCAF2, AC016716.1, RP11-270M14.1, CDKL5, RP1-296G17.3, N4BP2, CKAP2L, CELF5, TBC1D3P3, RP11-504P24.3, RP4-725G10.3, PGBD4, CCDC90B, GSG1, XRN1, ZNF433, HELB, AC079248.1, APOL4
